Organism: Mus musculus
Source: Alliance of Genome Resources curated wild-type expression
Aspect: anatomical structure

Genes expressed here (60):
- Ahr (aryl-hydrocarbon receptor): (TS22, immunohistochemistry) PMID:12068950; (TS25, immunohistochemistry) PMID:12068950
- Amelx (amelogenin, X-linked): (TS27, immunohistochemistry) PMID:30426815
- Arnt (aryl hydrocarbon receptor nuclear translocator): (TS25, immunohistochemistry) PMID:12068950; (TS21, immunohistochemistry) PMID:12068950
- Axin2 (axin 2): (TS21, knock-in reporter) PMID:19653310
- Barx2 (BarH-like homeobox 2): (TS24, RNA in situ) PMID:23684768; (TS22, RNA in situ) PMID:23684768
- Bmi1 (Bmi1 proto-oncogene, polycomb ring finger): (TS22, immunohistochemistry) PMID:21073982; (TS21, immunohistochemistry) PMID:21073982
- Bmp4 (bone morphogenetic protein 4): (TS22, RNA in situ) PMID:19141669
- Cdh1 (cadherin 1): (TS24, immunohistochemistry) PMID:11669375; (TS22, immunohistochemistry) PMID:11669375; 1 more
- Cdh2 (cadherin 2): (TS27, immunohistochemistry) PMID:34957547
- Cdk6 (cyclin dependent kinase 6): (TS22, RNA in situ) PMID:23684768
- Dlx2 (distal-less homeobox 2): (TS21, RNA in situ) PMID:7893603
- Dsc3 (desmocollin 3): (TS26, RNA in situ) PMID:41253053; (TS26, immunohistochemistry) PMID:41253053
- Dsg1a (desmoglein 1 alpha): (TS26, immunohistochemistry) PMID:11669375; (TS24, immunohistochemistry) PMID:11669375
- Eda (ectodysplasin-A): (TS22, RNA in situ) PMID:11023871
- Ercc3 (excision repair cross-complementing rodent repair deficiency, complementation group 3): (TS22, RNA in situ) PMID:23239958
- Fgf9 (fibroblast growth factor 9): (TS26, RNA in situ) PMID:23630450
- Foxj1 (forkhead box J1): (TS22, immunohistochemistry) PMID:18723525
- Foxo1 (forkhead box O1): (TS24, knock-in reporter) PMID:21397048
- Fst (follistatin): (TS21, RNA in situ) PMID:23684768; (TS27, RNA in situ) PMID:23684768
- Gli1 (GLI-Kruppel family member GLI1): (TS22, RNA in situ) PMID:19394325; (TS24, RNA in situ) PMID:19394325; 1 more
- Gnrh1 (gonadotropin releasing hormone 1): (TS22, immunohistochemistry) PMID:17948256
- Has2 (hyaluronan synthase 2): (TS21, RNA in situ) PMID:27289075
- Has3 (hyaluronan synthase 3): (TS21, RNA in situ) PMID:27289075
- Ikzf2 (IKAROS family zinc finger 2): (TS25, RNA in situ) PMID:9560339
- Itga6 (integrin alpha 6): (TS24, immunohistochemistry) PMID:11669375; (TS26, immunohistochemistry) PMID:11669375
- Jup (junction plakoglobin): (TS22, immunohistochemistry) PMID:11669375; (TS26, immunohistochemistry) PMID:11669375
- Krt5 (keratin 5): (TS26, immunohistochemistry) PMID:16410075; (TS23, immunohistochemistry) PMID:16410075
- Lamc2 (laminin, gamma 2): (TS22, immunohistochemistry) PMID:11669375
- Lfng (LFNG O-fucosylpeptide 3-beta-N-acetylglucosaminyltransferase): (TS22, RNA in situ) PMID:10704873; (TS21, RNA in situ) PMID:10704873
- Mir148a (microRNA 148a): (TS21, RNA in situ) PMID:22753148
- Mir193a (microRNA 193a): (TS21, RNA in situ) PMID:22753148
- Mir203 (microRNA 203): (TS21, RNA in situ) PMID:22753148
- Mir205 (microRNA 205): (TS21, RNA in situ) PMID:22753148
- Mir218-1 (microRNA 218-1): (TS21, RNA in situ) PMID:22753148
- Mir218-2 (microRNA 218-2): (TS21, RNA in situ) PMID:22753148
- Mir23b (microRNA 23b): (TS21, RNA in situ) PMID:22753148
- Mir363 (microRNA 363): (TS21, RNA in situ) PMID:22753148; (TS22, RNA in situ) PMID:22753148
- Mir378a (microRNA 378a): (TS21, RNA in situ) PMID:22753148
- Mir98 (microRNA 98): (TS21, RNA in situ) PMID:22753148
- Msx2 (msh homeobox 2): (TS26, RNA in situ) PMID:23630450
- Nog (noggin): (TS25, knock-in reporter) PMID:22302143
- Notch2 (notch 2): (TS21, RNA in situ) PMID:10704873
- Pcna (proliferating cell nuclear antigen): (TS26, immunohistochemistry) PMID:19233155
- Pitx2 (paired-like homeodomain transcription factor 2): (TS26, RNA in situ) PMID:9541211; (TS24, RNA in situ) PMID:9541211
- Pou5f1 (POU domain, class 5, transcription factor 1): (TS21, immunohistochemistry) PMID:21073982; (TS24, immunohistochemistry) PMID:21073982; 2 more
- Ptch1 (patched 1): (TS22, RNA in situ) PMID:19394325; (TS23, RNA in situ) PMID:19394325
- Pthlh (parathyroid hormone-like peptide): (TS27, knock-in reporter) PMID:38058151
- Rb1 (RB transcriptional corepressor 1): (TS27, RNA in situ) PMID:22300525
- Sema3a (sema domain, immunoglobulin domain (Ig), short basic domain, secreted, (semaphorin) 3A): (TS21, RNA in situ) PMID:21793640
- Shh (sonic hedgehog signaling molecule): (TS24, RNA in situ) PMID:19394325
- Slc10a7 (solute carrier family 10 (sodium/bile acid cotransporter family), member 7): (TS26, RNA in situ) PMID:31191616
- Sostdc1 (sclerostin domain containing 1): (TS22, RNA in situ) PMID:19141669
- Sox2 (SRY (sex determining region Y)-box 2): (TS26, RNA in situ) PMID:23630450; (TS21, immunohistochemistry) PMID:22835638; 3 more
- Sox9 (SRY (sex determining region Y)-box 9): (TS28, RNA in situ) PMID:28687932; (TS26, RNA in situ) PMID:28687932; 9 more
- Sp6 (trans-acting transcription factor 6): (TS27, RNA in situ) PMID:14551215
- Stub1 (STIP1 homology and U-Box containing protein 1): (TS27, immunohistochemistry) PMID:37213079
- Tbx1 (T-box 1): (TS24, RNA in situ) PMID:19233155; (TS26, RNA in situ) PMID:19233155
- Tgfbr1 (transforming growth factor, beta receptor I): (TS23, immunohistochemistry) PMID:18572160
- Tnfsf11 (tumor necrosis factor (ligand) superfamily, member 11): (TS28, RT-PCR) PMID:17878071
- Trp63 (transformation related protein 63): (TS26, immunohistochemistry) PMID:16410075; (TS23, immunohistochemistry) PMID:16410075

Further genes annotated to more specific terms (113):
- Acp5 (acid phosphatase 5, tartrate resistant)
- Alcam (activated leukocyte cell adhesion molecule)
- Ambn (ameloblastin)
- Bcl11b (B cell leukemia/lymphoma 11B)
- Bmp2 (bone morphogenetic protein 2)
- Bmp6 (bone morphogenetic protein 6)
- Bmpr1a (bone morphogenetic protein receptor, type 1A)
- Bmpr1b (bone morphogenetic protein receptor, type 1B)
- Casp7 (caspase 7)
- Cdk4 (cyclin dependent kinase 4)
- Cemip2 (cell migration inducing hyaluronidase 2)
- Chrd (chordin)
- Chrna7 (cholinergic receptor, nicotinic, alpha polypeptide 7)
- Crabp1 (cellular retinoic acid binding protein I)
- Crabp2 (cellular retinoic acid binding protein II)
- Ctnnb1 (catenin beta 1)
- Cxcr4 (C-X-C motif chemokine receptor 4)
- Dact2 (dishevelled-binding antagonist of beta-catenin 2)
- Dkk3 (dickkopf WNT signaling pathway inhibitor 3)
- Dlx3 (distal-less homeobox 3)
- Dlx5 (distal-less homeobox 5)
- Dsc2 (desmocollin 2)
- Dsg2 (desmoglein 2)
- Dsg3 (desmoglein 3)
- Dspp (dentin sialophosphoprotein)
- Dusp6 (dual specificity phosphatase 6)
- Eaf2 (ELL associated factor 2)
- En1 (engrailed 1)
- Enam (enamelin)
- Evc2 (EvC ciliary complex subunit 2)
- Fam20c (FAM20C, golgi associated secretory pathway kinase)
- Fbln1 (fibulin 1)
- Fgf4 (fibroblast growth factor 4)
- Fgfr1 (fibroblast growth factor receptor 1)
- Fgfr2 (fibroblast growth factor receptor 2)
- Fxn (frataxin)
- Gja1 (gap junction protein, alpha 1)
- Gli2 (GLI-Kruppel family member GLI2)
- Grem1 (gremlin 1, DAN family BMP antagonist)
- Gtf2i (general transcription factor II I)
- Gtf2ird1 (general transcription factor II I repeat domain-containing 1)
- Gtf2ird2 (GTF2I repeat domain containing 2)
- Hey1 (hairy/enhancer-of-split related with YRPW motif 1)
- Hey2 (hairy/enhancer-of-split related with YRPW motif 2)
- Hs6st1 (heparan sulfate 6-O-sulfotransferase 1)
- Irf6 (interferon regulatory factor 6)
- Irx1 (Iroquois homeobox 1)
- Itga2 (integrin alpha 2)
- Itgb1 (integrin beta 1 (fibronectin receptor beta))
- Kctd1 (potassium channel tetramerisation domain containing 1)
- Kit (Kit proto-oncogene receptor tyrosine kinase)
- Krt14 (keratin 14)
- Lama3 (laminin, alpha 3)
- Lamb3 (laminin, beta 3)
- Lgr5 (leucine rich repeat containing G protein coupled receptor 5)
- Lgr6 (leucine-rich repeat-containing G protein-coupled receptor 6)
- Lrp4 (low density lipoprotein receptor-related protein 4)
- Ltbp3 (latent transforming growth factor beta binding protein 3)
- Map2k1 (mitogen-activated protein kinase kinase 1)
- Msx1 (msh homeobox 1)
- Myo9a (myosin IXa)
- Nectin1 (nectin cell adhesion molecule 1)
- Nfkbia (nuclear factor of kappa light polypeptide gene enhancer in B cells inhibitor, alpha)
- Notch1 (notch 1)
- Numb (NUMB endocytic adaptor protein)
- Orai1 (ORAI calcium release-activated calcium modulator 1)
- Orai2 (ORAI calcium release-activated calcium modulator 2)
- Pcdhga12 (protocadherin gamma subfamily A, 12)
- Pcp4 (Purkinje cell protein 4)
- Phex (phosphate regulating endopeptidase homolog, X-linked)
- Pitrm1 (pitrilysin metallepetidase 1)
- Pitx1 (paired-like homeodomain transcription factor 1)
- Postn (periostin, osteoblast specific factor)
- Prkar1a (protein kinase, cAMP dependent regulatory, type I, alpha)
- Prnp (prion protein)
- Ptn (pleiotrophin)
- Reln (reelin)
- Rogdi (rogdi homolog)
- Rpl21 (ribosomal protein L21)
- Rps6ka1 (ribosomal protein S6 kinase A1)
- Rps6ka6 (ribosomal protein S6 kinase A6)
- Runx3 (runt related transcription factor 3)
- Sack1h (scaffolding CK1 anchoring protein H)
- Satb2 (special AT-rich sequence binding protein 2)
- Sdc1 (syndecan 1)
- Sdc2 (syndecan 2)
- Sdc3 (syndecan 3)
- Sdc4 (syndecan 4)
- Slc20a1 (solute carrier family 20, member 1)
- Slc26a2 (solute carrier family 26 (sulfate transporter), member 2)
- Slc34a2 (solute carrier family 34 (sodium phosphate), member 2)
- Sparc (secreted acidic cysteine rich glycoprotein)
- Spry2 (sprouty RTK signaling antagonist 2)
- Spry4 (sprouty RTK signaling antagonist 4)
- Tfap2a (transcription factor AP-2, alpha)
- Tfap2b (transcription factor AP-2 beta)
- Tgfb1 (transforming growth factor, beta 1)
- Tjp1 (tight junction protein 1)
- Tjp2 (tight junction protein 2)
- Tnfrsf19 (tumor necrosis factor receptor superfamily, member 19)
- Traf2 (TNF receptor-associated factor 2)
- Traf3 (TNF receptor-associated factor 3)
- Traf4 (TNF receptor associated factor 4)
- Wnt10a (WNT family member 10A)
- Wnt10b (WNT family member 10B)
- Wnt11 (WNT family member 11)
- Wnt3a (WNT family member 3A)
- Wnt4 (WNT family member 4)
- Wnt5a (WNT family member 5A)
- Wnt6 (WNT family member 6)
- Wnt7a (WNT family member 7A)
- Xbp1 (X-box binding protein 1)
- Yeats4 (YEATS domain containing 4)

Structure: incisor epithelium
Identifier: EMAPA:32890
Parent terms: is a tooth epithelium; part of incisor
Child terms with annotated genes: lower jaw incisor epithelium (87); upper jaw incisor epithelium (40); incisor enamel organ (94); incisor dental lamina (6)
